# negative regulation of connective tissue replacement

Organism: Rattus norvegicus
Source: Gene Ontology annotations
Aspect: biological process
Evidence codes: IEA electronic annotation; ISO sequence orthology

Any process that stops, prevents or reduces the frequency, rate or extent of connective tissue replacement.

Genes annotated directly (1):
- Gata4 (GATA binding protein 4): involved in, IEA; ISO

Further genes annotated to more specific terms (3):
Pparg Abi3bp Ager

Identifier: GO:1905204
Synonyms: down regulation of connective tissue replacement; down-regulation of connective tissue replacement; downregulation of connective tissue replacement
Parent terms: is a negative regulation of tissue remodeling; is a regulation of connective tissue replacement
Regulates: negatively regulates connective tissue replacement
Child terms with annotated genes: negative regulation of connective tissue replacement involved in inflammatory response wound healing (3)
